# Horsepox virus HSPV139 (DEAD-like helicases superfamily)

Organism: Homo sapiens
Source: Enrichr library Virus-Host PPI P-HIPSTer 2020
Set type: human proteins that interact, or are predicted to interact, with a virus or viral protein
Resource: http://phipster.org/

Genes (59):
ATM, BLM, BRCA1, BTAF1, CHD1, CHD1L, CHD2, CHD4, CHD5, DDX1, DDX10, DDX18, DDX21, DDX23, DDX25, DDX27, DDX28, DDX3X, DDX41, DDX46, DDX47, DDX49, DDX5, DDX52, DDX55,
DDX56, DDX59, DDX6, DHX9, EIF4A1, EIF4A2, EIF4A3, EIF4G3, ELAVL1, EP400, ERCC6L2, GRB2, INO80, MAGOH, NUP214, PAICS, PDCD4, SIRT1, SMARCA4, SMARCA5, SMARCAD1, SMARCAL1, SRC, STAT1, STAT3,
TDRD12, TK1, TTF2, VCP, YWHAE, YWHAG, YWHAQ, YWHAZ, ZRANB3
